GO term: negative regulation of interleukin-1 production
Species: Sus scrofa
Database: Gene Ontology annotations
Description: Any process that stops, prevents, or reduces the frequency, rate, or extent of interleukin-1 production.
Identifier: GO:0032692
Synonyms: down regulation of interleukin-1 production; down-regulation of interleukin-1 production; downregulation of interleukin-1 production; negative regulation of IL-1 production
Parent terms: is a negative regulation of cytokine production; is a regulation of interleukin-1 production
Regulates: negatively regulates interleukin-1 production
Child terms with annotated genes: negative regulation of interleukin-1 beta production (9)
Aspect: biological process
Evidence codes: IEA electronic annotation

Genes annotated directly: involved in, IEA (4):
- GAS6 (growth arrest specific 6)
- NLRP12 (NLR family pyrin domain containing 12)
- NR1H4 (nuclear receptor subfamily 1 group H member 4)
- PML (PML nuclear body scaffold)

Further genes annotated to more specific terms (8):
ARRB2, ELF4, GHRL, GHSR, GLTPD2, SERPINB1, TNFAIP3, TREM2
